# mitotic spindle midzone (GO:1990023)

Organism: Caenorhabditis elegans
Source: WormEnrichr library GO Cellular Component GeneRIF
Set type: genes linked to the term through PubMed papers that mention both

Genes (10):
- air-2 (Aurora/IPL1-related protein kinase 2)
- bmk-1 (Kinesin-like protein)
- cls-1 (Protein CLASP-1)
- cyk-4 (Rac GTPase-activating protein 1)
- dyn-1 (Dynamin)
- let-99 (Protein let-99)
- par-4 (Serine/threonine-protein kinase par-4)
- ran-1 (GTP-binding nuclear protein ran-1)
- spd-1 (Protein regulator of cytokinesis 1)
- zen-4 (Kinesin-like protein)
